Organism: Homo sapiens
Source: ChEA3, GTEx co-expression library
Content: the 300 genes whose expression follows the factor's most closely across GTEx samples

Co-expressed genes (300):
BNC2 NRP2 NFATC4 TMEM200B KANK2 GLI2 ROR2 TTC28 RAB34 EMILIN1 ISLR PRDM5 ADRB3 COL6A1 TGFB1I1 TNRC18 EVC ABL1 RYK ADAMTS9-AS2 KIF7 NR2F2 MRGPRF PARVA STON1
ANTXR2 EVC2 PDZRN3 SYTL4 IGFBP5 WWTR1 DCHS1 FKBP7 DVL3 TCEAL4 EFEMP2 SSC5D EBF4 MAMDC2 DIO3OS ADAM33 ZNF512 DENND2B ZNF665 COL16A1 ADGRA2 FBXL7 SYDE1 ATP2B4 NR2F2-AS1
BNC2-AS1 ZNF559 CACNA1H COL6A2 MARVELD1 ILK MYLK MED22 LZTS2 MIR100HG ARMCX4 ZNF503 TCEAL1 CCDC102A PBX1 COL5A1 SULF2 GLI3 PDGFRA TRIOBP CHST14 BAG2 ZFTA CALD1 RBPMS
AFAP1 CNTLN PRICKLE2 FERMT2 PPP1R12A GPR161 PDLIM7 FOXL2NB CRTC3 MYL6 RBMS1 LIMS2 BMPR1A SEMA3C SMTN CEP89 MYADM THBS3 OLFML2A FOXL2 FOXP1 MATN2 ARHGAP6 SGCE CNPY4
ATP8B2 SIX5 SLC37A3 TIMP2 TCF7L1 MRGPRF-AS1 CAVIN1 WT1-AS GLT8D2 TOR1AIP1 GJC1 PGM5 PABPC5 NEK9 LRRN4CL PODN VPS13B BOC NPHP3 INPPL1 SMARCE1 CRTAP RAB23 LAMB2 HAND2
CC2D2A COMMD6 FOXP2 POGLUT3 MXRA8 HAND2-AS1 DNM3OS DPYSL3 MEIS1 SRF CTF1 ANGPTL1 RAI2 SUPT20HL1 SLC12A4 HCG11 CPZ SPART-AS1 CALHM2 SCMH1 ZBTB4 HOXD4 TEAD3 CD27-AS1 UBE2Q2P1
CNN1 DUBR KLF3-AS1 GTF2IRD2 AFAP1-AS1 RPL5 TULP3 HIC1 LAMA4 LPAR4 HDAC7 SENP6 KCNMB1 TBC1D1 PALLD HOXD3 HSPG2 MUS81 GTF2IRD2B ACTN1 STX2 DDR2 LTBP3 TSPAN2 SELENOM
C1S LINC02268 SETD1B TLN1 FGFR1 ARPC5L TGFBR3 CSRP1 DTWD1 TNFSF12 TRPC1 OLFML3 DENND6A MICA GFOD3P MXRA7 TEAD2 NBL1 FBXL12 HECTD2 WFIKKN2 VCL STARD13 DORIP1 KCNQ1OT1
ZNF514 IRS1 ZNF214 ARHGEF25 CLSTN2 PTMS LRCH2 PBX3 SEMA3A ACTG2 SPART DNAJC13 CD81 METTL24 B3GNT9 STK3 ADAMTS9-AS1 TBC1D2B ZNF558 ZNF354C DHX35 TMEM9B TTC23 LAYN GSTM2
FAM138B OSBPL5 SPOP KLHL23 GALNT10 NME4 EHD2 ZNF500 FOXF1 TPCN2 AGPAT3 SETBP1 NID1 CTDSP2 GATAD1 CORO1C NRK EML1 AKT3 PARD3B ZNF496 MYH11 MAML1 PBX2 LPP
PHF2 KLHDC8A MANBAL CREB3L2 ZNF333 TMEM109 SNTB2 ZNF471 MSRB3 ESYT2 TSPAN4 CLCN3 LINC00857 CDON ZEB1 SIGLEC16 PPP1R12B BCORL1 PWWP3B HGSNAT ITGA1 ARMCX1 DCP1B TNXB MPHOSPH8
ZNF660 SMAD4 OLFML1 NID2 RRAS SEMA4C STXBP4 TSHZ1 PABIR3 PRDM11 FZD7 PDLIM4 GAS1RR SCN7A ZNF454 LBR SNHG32 EML2 KITLG UBE2I TFE3 JAM3 MYOCD DDAH2 KCNMA1

Transcription factor: TSHZ3 (teashirt zinc finger homeobox 3)
